Baraitser-Winter syndrome 2
Homo sapiens, Alliance of Genome Resources disease annotations

A Baraitser-Winter syndrome that has material basis in heterozygous mutation in the ACTG1 gene on chromosome 17q25.

Identifier: DOID:0081113
Synonyms: BRWS2
Parent terms: is a autosomal dominant disease; is a Baraitser-Winter syndrome
Evidence codes: IAGP association of genotype and phenotype

Associated genes (1):
- ACTG1 (actin gamma 1): implicated, IAGP
